Gene set: posteromedial visual area, layer 2/3
Species: Mus musculus (genes given as human orthologs)
Database: Harmonizome dataset Allen Brain Atlas Adult Mouse Brain Tissue Gene Expression Profiles
Set type: tissue
Association: gene-tissue associations by differential expression of gene across tissues
Measurement: gene expression by in situ hybridization

High expression (975):
TRRAP, PPP1R12A, TRAPPC12, PIM3, FGF5, OSER1, CAMP, SCEL, HAUS7, NHERF4, SPPL3, IRS2, TAB3, PCMTD2, NLRP2, LRP1, PRR16, BCLAF1, TANC2, CA5B, NR1I2, HES5, R3HDM2, SUMO2, FAM228A,
UBTD2, MTPN, CABCOCO1, ZDHHC16, MADD, OR1B1, SF3B1, CENPB, PROCR, OSBPL10, TEX264, CCDC159, UNC13A, EGR2, EDN2, SAFB2, USP43, HACD2, SMPDL3B, PPAT, TRIM54, UPK2, BRINP1, NSMCE2, SLITRK1,
FXYD4, MSRB3, TOGARAM1, DNM1L, PSMC3IP, SOX17, ATP1B1, EGR1, CAMK2A, CCDC182, SYN1, NUP160, SMARCE1, CNPPD1, UBE2I, ARHGAP1, NOP53, TRIM32, BAK1, IL10RB, TRA2A, KCNMB3, ATP12A, TMEM217, VPS13A,
MYBL1, RGMB, OTUD6B, SORT1, HYKK, MERTK, DMTN, CELA2A, PTGS2, STK25, POLR3G, NGRN, CPLX3, MAFF, SMIM24, CNOT3, ZNF627, DUSP6, PPFIBP2, DENND5B, RP9, KIF2C, CTDSPL2, ARFRP1, H2BC18,
DCLK1, STON2, HIGD2A, ARFGEF3, GALE, ADRB1, RALY, OAF, ATP2B1, ZNF22, DEPDC1, AOAH, ST3GAL5, SLC39A8, RC3H1, TMEM82, GATAD2A, GPR34, SACK1F, SATB2, CUX2, ZC3HAV1, PSD3, NMD3, NOB1,
JPT2, PIK3R1, TG, PAMR1, YBX3, LRG1, POFUT3, AK1, BRINP3, SOX18, TNRC18, FRMD6, NT5C3A, TMEM45B, PRSS38, DNAJC28, ARHGAP32, TRAPPC6A, EID1, CHUK, LGALS4, NCKAP1, TRIM63, MYOCD, BHLHE40,
ARPC5L, EID2, PPP1R14D, LITAF, RBM48, SCHIP1, CCN1, APBB3, FMR1, RPP25, NR4A1, HMGCR, DMRT2, CCNT1, CDH12, KPNA6, PIGH, ZBTB16, PIK3R6, PLP2, ZNF281, NFIX, HPCA, MGAT3, TMEM81,
MYO6, TTC38, GADD45B, OPA1, RHBDL2, BCL7A, ENAM, ARL13B, ANKRD12, GNAQ, ABRAXAS1, HSF1, PRR3, RTF1, ADGRL1, GNL3, SLC27A5, C3orf70, STEEP1, SGSM1, SPECC1L, C3AR1, PPP2CB, AGXT, PER1,
LRRC2, PPP3R1, ELP6, EIF3C, TAF2, SLC10A1, PIP4K2C, LRRC19, PHF21B, SIL1, MLIP, TNFRSF13C, HCFC2, CSTF1, SUGT1, ETF1, NEIL3, DHH, TTYH1, ZKSCAN3, TCAF1, HERC4, ARNT2, PAH, WDR82,
TGM4, METTL25B, SLC26A9, UBXN1, DSG1, EIF1AD, JSRP1, DCTN6, ICAM2, NCAPH, POFUT4, FGA, KRT79, KCNN4, KIF24, RANBP9, LRIG3, PTPRN2, HDGFL3, CASP8, NAIF1, ZC3H18, TNKS2, MIB1, ZFAND3,
ACSS1, NOC4L, NADK, PER3, CHMP7, PYCR2, CCDC12, DCLRE1A, MYO1E, FADD, SLC4A10, LIPG, TTLL11, DTD2, TRIM47, AMOTL2, GLCCI1, ATG4C, PFKM, CD70, ASAP1, LAS1L, MEI4, NET1, GRINA,
BHLHE23, TRIB1, ATP5F1D, ZNF569, SUSD4, PAPOLG, C11orf52, DIO2, DAPK2, DUSP14, TES, KCNE3, NUDT5, DNM2, MED22, OLFM1, CDKN2AIP, EXOC5, NCOA5, POLE, PDE3B, SERTAD1, MBD3, TTBK1, DACT2,
CLEC18B, IFRD1, MATR3, PDZRN3, H2BC17, PNMT, KLF15, PIK3R5, C2CD4A, PLCG1, PAK6, USP51, PIK3C2G, MYNN, SYT8, KCNQ5, PCDHA12, TTC7A, TMEM119, ARPP21, CARD11, C2orf80, NECTIN3, ELK4, ZWINT,
RDM1, LTK, KCNH3, KLHDC3, HEBP1, MAPK4, PKNOX2, SFXN3, ADPGK, HTATIP2, RSL24D1, SMYD5, GRIN2B, FOSB, TNFRSF19, IL17D, STRN4, MAF1, COQ10B, GLT8D2, PLD5, CSTPP1, GLP2R, ANKRD34A, PTPN23,
KDM7A, POU3F2, SPATS2L, PBK, KLF9, SLC12A5, FANCB, PRAG1, CITED2, POLR2C, BAZ1A, ICA1L, AP4S1, ARC, KIFBP, SEMA6B, RTBDN, CNTF, PLCL2, UQCRQ, EGLN1, TBC1D30, S100A1, RPA3, SIM2,
GIPC2, FMN2, CD7, FHIP1A, NPTX2, DCPS, CFAP206, WNT10A, TPPP, CDC42SE1, DEPDC1B, UBE2W, BDNF, WDR83, NCKAP1L, PGS1, EMILIN1, CSTA, IQCF5, ACAP1, MAP9, LMTK2, BCOR, ETV2, ANXA11,
CFAP90, GLMN, FPGT, TRAM1L1, DEF6, STARD8, PKMYT1, SUPT4H1, HSPA2, ZBTB45, COPG1, RTL1, NMI, PLD3, TNFRSF17, PHYHIP, RPE65, CYFIP2, GFM2, ZNF771, DTL, SLC28A1, APBA2, CASP3, MAGI2,
TMC2, ASGR2, INVS, CFAP107, NME8, PPME1, BTBD8, S100A14, LARP6, GPR15, GBP4, SART1, ZNF322, AK2, FBXO41, MTERF1, HKDC1, FAT4, SLC9A9, NQO2, GDF6, LOC102723903, HYAL4, EXD2, VIP,
SPATA2, CCDC80, SRARP, TCAP, CDIPT, ZDHHC8, TRAPPC3, FABP6, MGAT2, FANCD2OS, CENPI, FHIT, CNKSR2, KLHL10, MTA2, ARFIP1, EDEM2, ANKRD42, MRPL24, C17orf75, HNRNPLL, SHOC2, SRP68, UQCC4, RHBDL3,
PRSS58, TRIM44, HEATR5A, TNFRSF18, PPIL4, POLR2E, ATPAF2, SEH1L, MTERF2, SIX6, SH3BP5L, ST6GALNAC2, THAP7, LAMC1, MRAS, CERCAM, BMPR1B, EPB41L2, ARFIP2, ARL4D, FXYD7, KRTAP15-1, EVC2, STX5, SF3B3,
UBL7, STK40, SMTNL1, MNT, FHIP1B, TMEM132D, HIPK3, TAF12, HEMK1, EGR3, CTTNBP2NL, MRGPRX1, DYDC1, ING2, SACK1C, RAB11FIP2, ITGBL1, MRPS34, RFX2, CERS5, PTRH1, CSNK1G1, S100A4, POPDC2, PSMB8,
OGA, TUFT1, DNAJB5, VGLL4, DDRGK1, WASHC5, AIRIM, C6orf120, MMP1, SCAMP2, HOXA7, JCAD, ZNF334, CLVS1, SLC25A16, IL38, CNBD2, RNF144A, NAP1L3, MAB21L4, SGSM2, SUN5, SH2D4A, CA4, CCDC90B,
SESN2, RSAD2, SLAMF6, GALR3, HMGCL, RNF169, SYNJ1, TSGA10IP, SLC39A10, TNFRSF11A, PI4KA, TSPO2, SLX9, CRYBB1, AKR1C4, SENP1, GUCY1A1, DVL2, P3H4, LAMC2, GSC2, CTC1, CSN3, ZBTB11, FDX1,
RILPL2, CHMP4C, UPK3B, RNF212, SCMH1, LRRC4C, PSMD4, RBKS, MITD1, CD163, MTO1, GALNT7, MNMIP1, PDP1, STX3, TTYH3, PUM1, GATAD2B, PITX1, DUSP18, OSBPL3, PACSIN1, TNFRSF13B, HAUS3, TICAM2,
ZNF471, ATOH8, EPPIN-WFDC6, DECR2, CGGBP1, EPOP, RABIF, SDHAF2, ELOVL2, KIAA0753, LYG1, ZNF280D, EXOSC10, COX20, SLC17A5, AP2S1, RGS4, DCTN5, CACNG3, UNC13C, ATP2B2, UBAC1, RBM46, RNFT1, TIMMDC1,
PAK5, CNOT11, IGFBP6, NUP58, GNB1L, PDXP, DOCK3, PHTF1, ZFAND4, CDC42EP3, CYP46A1, UGT2A3, KMT2E, SLC16A11, FCN1, TMEM60, ZNF426, SLC25A46, NECTIN1, CORO1A, HDX, DUSP22, RAPGEF5, TNFRSF14, AKT3,
FOS, PLEKHA4, RHOC, ARL6IP5, VPS37D, FAM76A, MEIS3, SH2B2, SNAP29, HNRNPD, EPHA4, TTC9, FXYD5, FANCC, TMEM222, ACOT9, LTB, SEC31A, TEX10, SPSB2, SHANK3, VGLL3, TRIM29, NWD2, GATD1,
SIAH2, KRT80, DHPS, WBP11, OR56A4, PQBP1, RFLNB, POP1, PPP2R5E, CDKN1A, CBX6, GPAM, PNLIP, PIGN, PDE4DIP, MISP, KCNT2, RAC2, UNC50, HIRIP3, ZNRF1, HOXC12, SULT2B1, COL9A2, HHIPL1,
RAPGEFL1, MAGI3, FAM131A, PRKCE, PAOX, CDH19, NOP2, CCN3, CLSTN3, B4GALNT2, CD47, DLG4, FIBIN, IRF2BP1, XRCC1, RPS14, CHRM4, MTMR3, PARP12, RASA1, NR4A3, NRN1, SYNJ2, FAM171B, SPEF2,
HAGH, APOH, SPATA25, FHOD3, PIN4, SH3RF3, MED14, HMGCLL1, ELMOD2, RHOBTB1, NSUN3, TBR1, RUBCN, DNAJA3, BCL2L14, SEMA4C, CELF2, PWWP2A, GPM6A, VIL1, EIF4E, DHRS7B, DDX17, SOX15, CUL2,
PPFIA3, ZMIZ2, EML5, ANTXR2, SERBP1, COXFA4L3, FPR2, TRAM1, VOPP1, IFITM3, LINGO2, GADD45G, DOT1L, ERH, CAMK2B, TTC13, DNAJB8, ZNF91, GCK, TET3, TMEM178A, KCTD16, CRNKL1, GTPBP2, TSKS,
PPM1H, ARHGAP17, ZNF839, CHRNE, MED13L, SCN1B, TRIO, SLC16A7, SYNGAP1, MARCHF6, KLF4, LSR, TFDP1, SYT16, INTU, UNC13B, CIC, MRGPRX3, CCDC169, AKAP8L, DUSP7, KIAA1549L, NOL9, MAP3K9, RARS2,
ZNF775, CHTF8, HNF1B, PPP1R14B, CAD, IL18R1, LRP4, KIF27, PADI4, ADCK5, CDC27, TFE3, RAMP1, TRIM39, MAD2L2, NIPA2, MANSC4, NEUROG1, TXLNB, H2AC4, ARFGEF1, SYT13, NRXN1, TM9SF2, FZD9,
NFKBID, ITGB3BP, SRRM4, PRM3, POLR3D, TNPO2, ADAM17, F11R, HSD17B1, ZNF445, IRF5, TRMT44, GPN1, PTPN20, GPR87, ANGEL1, KIAA0513, RNF20, IDI1, BZW2, PTPN2, GMEB2, FGR, ZNF335, AKR1C3,
RFX4, RALBP1, LRP6, DPP10, ICE2, IFT20, OTX1, FRS2, PTN, PHACTR3, BRSK2, DUOXA2, SNTG1, STK35, ELP2, PGGT1B, UNC45A, KCNH7, ZNF606, LPAR6, RANBP3, CCBE1, EXTL2, DTNB, ASRGL1,
TACC3, GP6, IDO2, PTEN, PACSIN3, OR51T1, HHIPL2, PCDHGA12, CYB561, MAT1A, ACSM3, HMX2, C14orf93, ABL1, GGT7, SYN2, FGF17, RNASE1, NUDT16L1, KLHL30, FKBP1A, ICA1, SNRNP200, DDX50, TEP1,
POU2F2, SYPL2, KLK7, PCDHGC5, CRY2, ANKRD40, ERF, FST, AMDHD1, PAQR3, RRM2B, RIMBP2, HP1BP3, FREM2, RPS6KB2, SCAMP4, DIAPH1, AIFM1, ADIPOR1, ELP5, ELP1, SMARCA2, IFT38, LGALSL, RICTOR,
TMEM86A, WNK4, FYRD1, LAMP5, P2RX2, SGF29, MTMR7, MTBP, AFAP1L1, LMF1, KRT1, WDR25, STK11, RNF213, CD40, CXADR, ECT2, CCL21, CDCA5, KCNB1, FGFBP3, PLB1, SRRT, ASAP2, NUDT17,
MYRIP, SQOR, HABP2, MAPKBP1, GALNT12, SLC60A1, TMED9, JMJD1C, LIN7B, PGK2, KCNJ11, IRGC, RLN3, FYB1, CLPP, TRIM38, PGAM5, DBN1, CBR3, DIDO1, UBL4A, TAFA2, SEC61B, LRRK1, MTFR1L

Low expression (614):
ADCY4, MYOM2, TPP2, PSAPL1, ADAMTS5, PCMTD1, CAPRIN1, TCF15, ZXDC, HGFAC, ATP5PB, DYNC2H1, SLC5A3, VCP, CKAP2, HDAC3, RPS6, SRBD1, GSTO1, SEC24D, TMPO, MRPS22, DPH7, SLC25A17, SEPTIN4,
NOC3L, NGDN, AKAP8, TMEM248, LDHD, XKR8, ERI1, EIF4A1, ANO4, INTS1, ENKD1, TRPC4AP, MEPCE, RPS6KA5, RPL18A, H1-8, ADI1, KCNJ13, PKD2L2, ALS2, TUBB4A, FHAD1, NTF4, RANBP10, CXCL10,
GTF2I, SF3A1, NIPAL4, RPL7L1, AIMP2, SAR1B, ZNF551, ELF2, BCCIP, GLO1, VIT, ASPM, RASGRP3, DISP2, RHBDF2, USP54, SPDL1, ADAMTS12, LIG1, FBXO44, DYRK1A, SSPOP, PRELID3B, GTF3C5, CHST2,
PARN, ARHGEF12, DCAF10, ANKS4B, CALR3, GPI, RPS4Y1, GET1, BCKDHB, CCDC85A, CFAP36, BRS3, MDC1, LEF1, LANCL3, NFU1, FASTKD4, PRKCSH, ARTN, ZNF474, GABARAP, PHF2, SARS1, FADS1, SYPL1,
NANOS2, MYG1, ITGB2, AMPD3, SEMA5A, HEXB, HAS1, AURKB, P4HA2, ACCS, FAM216B, HPSE2, VDAC1, GJB1, IQCK, UFL1, ZSCAN26, GPR37, METTL26, TMEM184C, GALNT1, ITPK1, PPCDC, ARF6, DGKA,
PREPL, KIF26B, ADCY10, TMA16, NAPB, RPS12, DCK, MRPS5, LAG3, CXCR4, ARMC6, FAM234A, CAPZA1, FRMD4A, NDUFAF1, DTD1, LDLR, PPCS, ATRAID, RFK, TKT, GTF3C6, CPSF3, NUDT1, PBX1,
CABLES2, ADCY5, CXCL12, RBM34, METAP1D, DGKQ, AMIGO1, P2RY6, FBXL21P, TMLHE, MORC3, LY6G6D, ZBTB48, EMP1, VPS51, CLEC1B, DYNC1H1, KDM5D, DRAP1, NDUFA7, CTLA4, LRP5, SLC18A3, MAP3K19, GPC4,
PNPT1, AK3, MEF2B, RPS18, ACAA2, ABHD3, NELFE, ZNF488, SEC16A, TIMM29, TBXAS1, KIF13B, NSG1, TMEM14C, RFXANK, ACVR2B, IL6R, ZNF778, ACHE, SLC15A4, PRKCH, UBE2C, SUV39H2, GEMIN5, DBX1,
MAD1L1, MTSS2, IMP3, BEGAIN, APOM, CNN1, ARHGAP44, G6PC1, ZKSCAN8, LETMD1, NTS, SLC30A7, GLYR1, ANKRD46, BBOX1, TAS2R42, JUN, RADIL, CLCA2, TXNDC5, DENND5A, PLEKHF2, INPP5F, RUFY4, TMEM52,
MRPL57, ZC2HC1A, BOP1, ANAPC2, ALG2, CLDN14, ODAD2, DNAJA4, MTOR, MYO3B, SLC1A1, SPATA7, LSP1, RTRAF, CLIC5, AAAS, PSMD2, AMY2B, TCTA, SLC6A18, RCN2, PPIL1, FAH, KBTBD3, EIF2B2,
OR4M1, HSD17B10, HOOK3, C11orf58, PLPP5, GLMP, RIMKLA, RBM14, CDHR3, TSPAN7, MED28, VPS11, COL1A2, RBM5, KDM6A, SRGAP2, NADSYN1, ARHGDIA, TRMT5, FKBP2, PWP1, TPPP3, CLK2, ECSIT, COX10,
SLC33A1, OR10A2, AP3B1, KIDINS220, POLR3E, BSG, KLHL24, MIA2, TGDS, MRPS28, ELMO3, PCBP3, UQCRC2, NPC1, RNF223, BATF2, ARL2, PDK4, TMEM205, ABCC2, E4F1, PRLHR, MARCO, LILRB4, TNFRSF8,
TGFB3, OOEP, CAB39L, EPM2AIP1, OGDH, MPND, GASK1A, UTP6, SNPH, RAD54L, ABCD4, SHQ1, CFAP418, PLEKHN1, QDPR, SLC35A1, SCAND1, PEX14, PAGR1, TMEM63A, RUSC1, CDK18, NTNG1, HSPA4L, CORO2A,
FAM162A, CAST, STAC2, USE1, NDUFAF7, ZBTB7C, C4orf33, SCPEP1, ABHD14B, GRHL2, COPS5, SLC45A1, CTBP1, PECR, ZNF410, CMC2, PDIA6, EARS2, ZNF764, ZNF276, PCDHB16, ABRAXAS2, ACTL6B, PAX2, ACIN1,
GIMAP8, ZNG1A, AURKAIP1, SLC19A1, LSS, PAFAH1B1, PCGF1, ATP8B2, PDGFRL, TTLL4, B3GALT5, RRAD, TMOD3, BPIFB1, MIMS1, CDH4, MSX2, MOK, PNPO, HYPK, E2F1, AGPAT2, TNNI1, TPMT, SBSN,
CARD9, A4GALT, DNALI1, RNF34, METTL18, KCTD9, PIK3R4, NRF1, CYSLTR1, SSR1, UBE2G2, BBS7, AKAP7, TMEM94, IMPA2, DISP1, TSPAN3, USP50, CRAT, DEGS1, MGARP, FDPS, SH2D1B, RIMOC1, SPOUT1,
ENTPD3, QPRT, NUP153, CNOT1, MZT2A, GGN, EPS15L1, RHPN2, KANK4, CMTM5, SKAP1, MAPRE1, COMTD1, MLF1, CS, BORA, RNF151, FUT4, EMP3, TOP3B, SRSF2, MBNL2, UBE2N, GLYAT, PRR32,
TRAF5, SOS1, TEFM, RIOK1, EMC9, FXR1, FANCE, SLC7A5, LCP1, MAP7D1, SAMD8, RNF224, GK, SDHA, FBXO17, TTLL10, BLTP2, TMC4, POLR3A, RORC, TMEM25, ZNRF2, RPS28, CCDC169-SOHLH2, GJC3,
GLS, OS9, TXNDC9, C14orf39, HDGF, VKORC1L1, EDEM1, RNASEH2A, GPR82, TMTC2, AHNAK2, CNTN2, AHCY, METTL21A, GPR62, SUPT6H, TAF7L, VCAM1, ATP5PF, H1-2, ALG9, DCDC1, HAUS8, GARIN5A, MTRF1L,
TRAF3IP2, MYOF, IFT70A, PPARGC1A, WDR33, SLC30A5, PLA2G6, CNKSR3, MSANTD4, PHETA2, SLCO3A1, ADISSP, PTGR2, ELOF1, CLTB, TATDN2, RPSA, COTL1, RNF135, EHD4, FIS1, PLK3, RTL4, C11orf97, CR1L,
HMCES, MYCL, MRPS23, SLC6A19, WDR5B, GPR45, C2orf68, RFTN2, NDUFB7, ERGIC2, ATP6AP1, ACP2, IFT52, AP5B1, RUFY1, KCNK7, FOSL1, ABCA2, RASSF1, TP53, LNPEP, HAUS4, SLC30A9, HIGD1B, TRABD,
MMUT, SUPT3H, TIMP2, MPPE1, WRAP53, LGALS8, C20orf96, NAP1L2, GPR137, MCM4, VPS16, BCAT2, ACSL6, CDC42EP1, ISCU, TAS2R41, DQX1, ANKRD55, ARHGEF10, NACA, LYPD4, PTDSS2, MAPK1IP1L, VDAC3, CDKN2A,
PSAT1, QTRT1, RPS13, CYP2U1, ZDHHC9, VPS50, CPA3, MTHFR, LIPE, KCNG2, RAB22A, FASTKD2, CCDC177, SPATA13, ASCL2, EIF4G2, JUND, ISY1-RAB43, GFRA1, OMA1, IL17F, GMPS, PNPLA2, G6PC3, NDUFB8,
TEX2, LIM2, SHMT1, GPBP1L1, TSPYL4, ARMC2, PRORP, LGMN, SELENOT, SAV1, NDUFS1, SLC16A4, ARMC7, NDUFS3, MMACHC, C5orf34, TRMT11, EVI2A, NFASC, TACR2, RAB7A, IDNK, NSF, FSHR, PRAF2,
SYMPK, BRMS1L, MBL2, P2RY14, ADRA2B, DACH1, STAT2, POFUT2, SMS, IFNE, PLAAT5, ELF4, EBNA1BP2, PDIA4
